Relations of Homo sapiens SCML2 in curated interaction databases, through Pathway Commons

SCML2 interacts with ACADM (BioGRID) [PMID 35831314]; ADARB1 (BioGRID) [PMID 32433965]; APEX1 (BioGRID) [PMID 34079125]; AR (IntAct/BioGRID) [PMID 33640491]; AURKA (IntAct/DIP) [PMID 24358021]; BAG1 (BioGRID) [PMID 26344197]; BMI1 (BioGRID) [PMID 25605328]; BRD3 (BioGRID) [PMID 30554943]; CAB39L (IntAct/BioGRID) [PMID 32296183]; CAT (IntAct/BioGRID) [PMID 29568061]; CBX3 (BioGRID) [PMID 34079125]; CBX6 (IntAct) [PMID 21282530]; CBX8 (IntAct/BioGRID) [PMID 26496610]; CCNB2 (IntAct/DIP) [PMID 24358021]; CCNE2 (IntAct/DIP) [PMID 24358021]; CCNF (BioGRID) [PMID 36114006]; CCT8L2 (BioGRID) [PMID 33961781]; CDK1 (IntAct/DIP) [PMID 24358021]; CDK2 (IntAct/DIP) [PMID 24358021]; CDKN1A (IntAct/DIP) [PMID 24358021]; CDKN1B (IntAct/DIP) [PMID 24358021]; CFTR (IntAct) [PMID 36012204]; CSTA (IntAct/BioGRID) [PMID 24981860]; DDX17 (IntAct/DIP) [PMID 24358021]; E2F1 (BIND) [PMID 12808131].
SCML2 interacts with ESR1 (IntAct/BioGRID) [PMID 31527615]; H2AC4 (BioGRID) [PMID 27248496]; H2AC8 (BioGRID) [PMID 27248496]; H2AX (BioGRID) [PMID 31043422]; H2BC10 (BioGRID) [PMID 34079125]; H2BC21 (BioGRID) [PMID 35271311]; H2BC3 (BioGRID) [PMID 27248496]; H2BC4 (BioGRID) [PMID 34079125]; H2BC6 (BioGRID) [PMID 34079125]; H2BC7 (BioGRID) [PMID 34079125]; H2BC8 (BioGRID) [PMID 34079125]; H3-3A (BioGRID) [PMID 36089195]; H3-3B (BioGRID) [PMID 36089195]; H3C1 (BioGRID) [PMID 36089195]; H3C10 (BioGRID) [PMID 36089195]; H3C11 (BioGRID) [PMID 36089195]; H3C12 (BioGRID) [PMID 36089195]; H3C2 (BioGRID) [PMID 36089195]; H3C3 (BioGRID) [PMID 36089195]; H3C4 (BioGRID) [PMID 36089195]; H3C6 (BioGRID) [PMID 36089195]; H3C7 (BioGRID) [PMID 36089195]; H3C8 (BioGRID) [PMID 36089195]; H4C1 (BioGRID) [PMID 27248496, 30804502]; H4C11 (BioGRID) [PMID 27248496, 30804502].
SCML2 interacts with H4C12 (BioGRID) [PMID 27248496, 30804502]; H4C13 (BioGRID) [PMID 27248496, 30804502]; H4C14 (BioGRID) [PMID 27248496, 30804502]; H4C15 (BioGRID) [PMID 27248496, 30804502]; H4C16 (BioGRID) [PMID 27248496, 30804502]; H4C2 (BioGRID) [PMID 27248496, 30804502]; H4C3 (BioGRID) [PMID 27248496, 30804502]; H4C4 (BioGRID) [PMID 27248496, 30804502]; H4C5 (BioGRID) [PMID 27248496, 30804502]; H4C6 (BioGRID) [PMID 27248496, 30804502]; H4C8 (BioGRID) [PMID 27248496, 30804502]; H4C9 (BioGRID) [PMID 27248496, 30804502]; HECW2 (BioGRID) [PMID 24163370]; HNRNPCL2 (BioGRID) [PMID 33961781]; HNRNPD (IntAct/DIP) [PMID 24358021]; LMNA (BioGRID) [PMID 22412018]; LNX1 (IntAct/BioGRID) [PMID 32296183]; MAX (BIND) [PMID 12808131]; MCM4 (DIP) [PMID 26950370]; MYC (BIND) [PMID 12808131]; NAA20 (BioGRID) [PMID 35831314]; NAA40 (BioGRID) [PMID 33916271]; NCK2 (IntAct/BioGRID) [PMID 32296183]; NONO (IntAct/DIP) [PMID 24358021]; NSD2 (BioGRID) [PMID 31248990].
SCML2 interacts with PHC2 (BioGRID) [PMID 22325352]; PLEKHA4 (BioGRID) [PMID 31091453]; POTEB3 (IntAct/BioGRID) [PMID 28514442]; POTEG (BioGRID) [PMID 33961781]; POU5F1 (BioGRID) [PMID 26687479]; PRSS3 (IntAct/BioGRID) [PMID 24981860]; QKI (BioGRID) [PMID 33961781]; RHBDD1 (BioGRID) [PMID 31177093]; RHBDF2 (BioGRID) [PMID 31177093]; RNF2 (IntAct/BioGRID) [PMID 22325352, 24457600, 25605328, 26496610, 31043422]; RNF4 (IntAct/BioGRID) [PMID 32296183]; RPL35A (BioGRID) [PMID 33961781]; RYBP (BioGRID) [PMID 35831314]; S100B (BioGRID) [PMID 33961781]; SCMH1 (IntAct/BioGRID) [PMID 24981860]; SEPTIN9 (IntAct/DIP) [PMID 24358021]; SFMBT2 (IntAct/BioGRID) [PMID 32296183]; SMARCA4 (BioGRID) [PMID 31043422]; SMARCB1 (BioGRID) [PMID 31043422]; SPRR1B (IntAct/BioGRID) [PMID 24981860]; SRGAP2B (IntAct/BioGRID) [PMID 32296183]; STAU1 (BioGRID) [PMID 36232890]; SYCP3 (BioGRID) [PMID 31043422]; TAF1 (BIND) [PMID 12808131]; TBX5 (BioGRID) [PMID 35182466].
SCML2 interacts with TGM1 (BioGRID) [PMID 33961781]; TIPARP (BioGRID) [PMID 35439318]; TLK2 (IntAct) [PMID 33323470]; TXNIP (BioGRID) [PMID 27437069]; UBAP2L (BioGRID) [PMID 35831314]; USP3 (IntAct/DIP) [PMID 24358021]; USP7 (IntAct/DIP/BioGRID) [PMID 19615732, 25605328, 26496610, 26950370, 31043422, 35271311]; XRCC6 (BioGRID) [PMID 30585729].